Organism: Saccharomyces cerevisiae
Source: YeastEnrichr library GO Biological Process 2018
Set type: genes annotated to a Gene Ontology biological process

Genes (25):
- BRE5 (Bre5p)
- BRO1 (Bro1p)
- MIY2 (ubiquitinyl hydrolase 1)
- MIY3 (Miy3p)
- OTU1 (ubiquitin-specific protease OTU1)
- RFU1 (Rfu1p)
- RPN11 (proteasome regulatory particle lid subunit RPN11)
- RUP1 (Rup1p)
- SEM1 (proteasome regulatory particle lid subunit SEM1)
- SGF11 (SAGA histone acetyltransferase complex subunit SGF11)
- SGF73 (deubiquitination module subunit SGF73)
- SUS1 (Sus1p)
- UBI4 (ubiquitin)
- UBP1 (ubiquitin-specific protease UBP1)
- UBP10 (ubiquitin-specific protease UBP10)
- UBP15 (ubiquitin-specific protease UBP15)
- UBP16 (putative ubiquitin-specific protease UBP16)
- UBP2 (ubiquitin-specific protease UBP2)
- UBP3 (mRNA-binding ubiquitin-specific protease UBP3)
- UBP5 (putative ubiquitin-specific protease UBP5)
- UBP6 (ubiquitin-specific protease UBP6)
- UBP7 (ubiquitin-specific protease UBP7)
- UBP8 (ubiquitin-specific protease UBP8)
- UBP9 (putative ubiquitin-specific protease UBP9)
- YUH1 (ubiquitin-specific protease YUH1)

Gene set: protein deubiquitination (GO:0016579)
